Organism: Homo sapiens
Source: Gene Ontology annotations
Aspect: molecular function
Evidence codes: IBA biological aspect of ancestor

Genes annotated directly (1):
- THUMPD1: enables, IBA

GO term: protein-tRNA adaptor activity
The binding activity of a protein that brings together another protein and a tRNA, permitting those molecules to function in a coordinated way.
Identifier: GO:0180014
Parent terms: is a protein-RNA adaptor activity
